Disease: cleft palate
Species: Mus musculus
Database: Rat Genome Database disease ontology annotations
Description: An orofacial cleft characterized by a fissure of the soft and/or hard palate, due to faulty fusion of the two plates of the skull that form the hard palate.
Identifier: DOID:674
Synonyms: cleft palates; CP; CPI; palatoschisis; uranostaphyloschisis
Parent terms: is a orofacial cleft; is a Jaw Abnormalities; is a Mouth Abnormalities
Child terms with annotated genes: Bamforth-Lazarus syndrome (2); popliteal pterygium syndrome (3); Van der Woude syndrome (4); Rapp-Hodgkin syndrome (1); congenital myopathy 13 (1); X-linked cleft palate with or without ankyloglossia (1); EEC syndrome (2); periventricular nodular heterotopia 7 (1); Kniest dysplasia (1); blepharocheilodontic syndrome (2); Opitz GBBB syndrome (1); frontonasal dysplasia 3 (1); ankyloblepharon-ectodermal defects-cleft lip/palate syndrome (1); isolated cleft palate (3); cleft soft palate (9); uveal coloboma-cleft lip and palate-intellectual disability (1); distal arthrogryposis type 3 (1); cleft palate, cardiac defects, and intellectual disability (1); multiple benign circumferential skin creases on limbs (2); Larsen syndrome (4); Cleft Palate, Proliferative Retinopathy, and Developmental Delay (1); Raine Syndrome (1); Cleft Palate with Ankyloglossia (1); Cleft Palate, Psychomotor Retardation, and Distinctive Facial Features (1); Kapur-Toriello Syndrome (1); Arthrogryposis, Cleft Palate, Craniosynostosis, and Impaired Intellectual Development (1); Hardikar Syndrome (1); Au-Kline Syndrome (4); Cleft Lip with or without Cleft Palate, Nonsyndromic, 7 (1); Microtia, Hearing Impairment, and Cleft Palate (1); Holoprosencephaly, Ectrodactyly, and Bilateral Cleft Lip/Palate (1); Basel-Vanagaite-Smirin-Yosef syndrome (1)
Evidence codes: IAGP association of genotype and phenotype; IEP expression pattern; IGI genetic interaction; IMP mutant phenotype; ISO sequence orthology

Genes annotated directly (157):
- Shank1: ISO from ClinVar PMID:25741868
- Sdc2: ISO PMID:18716610
- Rac1: ISO from ClinVar PMID:25741868
- Flnb: ISO from ClinVar PMID:16752402 | susceptibility, ISO PMID:20634891
- Cask: IMP PMID:9787075; ISO from CTD PMID:9787075
- Tcof1: ISO from ClinVar PMID:28492532
- Ddx3x: ISO from ClinVar PMID:25741868
- Mthfs (5, 10-methenyltetrahydrofolate synthetase): ISO from CTD PMID:21254359
- Tcf12: ISO from ClinVar PMID:25741868
- Tubb5: ISO from ClinVar PMID:25741868
- C2cd3: ISO from ClinVar PMID:25741868
- Apc2: ISO from ClinVar PMID:32641753
- Mtr: ISO from CTD PMID:21254359
- Inpp5e: ISO from ClinVar PMID:15786477
- Meis2: ISO from ClinVar PMID:25741868; ISO PMID:30291340
- Pkhd1: ISO from ClinVar PMID:25741868
- Fryl (FRY like transcription coactivator): ISO from ClinVar PMID:25741868
- Spry2: ISO from CTD PMID:17576140
- Loxl3: ISO from ClinVar PMID:25741868
- Myh6: ISO from ClinVar PMID:25741868
- Tnfrsf13b: ISO from ClinVar PMID:16007086
- Runx2: ISO from ClinVar PMID:10545612
- Ttn (titin): ISO from ClinVar PMID:17576681
- Rab3gap2: ISO from ClinVar PMID:25741868
- Sim2: ISO from CTD PMID:12203729
- Col11a2: ISO PMID:20672350; ISO PMID:22112025; ISO from ClinVar PMID:25741868
- Fgf9 (fibroblast growth factor 9): ISO from CTD PMID:17963255
- Chd7: ISO from ClinVar PMID:16169932
- Nos3: ISO from CTD PMID:21254359
- Shh: IGI PMID:17097601
- Fgf8: ISO from CTD PMID:17963255
- Gnb1 (guanine nucleotide binding protein (G protein), beta 1): ISO from ClinVar PMID:25741868
- Tfap2a: ISO from ClinVar PMID:21204207
- Huwe1: ISO from ClinVar PMID:25741868
- Fgfr3: ISO from CTD PMID:17963255
- Klhl7: ISO from ClinVar PMID:25741868
- Neb: ISO from ClinVar PMID:25741868
- Col11a1: ISO from ClinVar PMID:25741868
- Tnxb (tenascin XB): ISO from ClinVar PMID:25741868
- Tyms: ISO from CTD PMID:21254359
- Fgf7: ISO from CTD PMID:17963255
- Ep300: ISO from ClinVar PMID:25741868
- Smarca4: ISO from ClinVar PMID:22426308
- Gja1: ISO from ClinVar PMID:28492532
- Piezo2: ISO from ClinVar PMID:24726473
- Tbx22: ISO PMID:12374769; ISO from ClinVar PMID:25741868
- Pkd1l1: ISO from ClinVar PMID:25741868
- Bicd2 (BICD cargo adaptor 2): ISO from ClinVar PMID:23664119
- Fgf10: ISO from CTD PMID:17963255
- Crebbp: ISO from ClinVar PMID:25741868
- Zbtb10: ISO from ClinVar PMID:25741868
- Tbx2: ISO from ClinVar PMID:25741868
- Grhl3: ISO from ClinVar PMID:27018475
- Meg3: ISO from CTD PMID:33812962
- Kif7: ISO from CTD PMID:21552264
- Arid1b: ISO from ClinVar PMID:21801163
- Ror2 (receptor tyrosine kinase-like orphan receptor 2): ISO from ClinVar | susceptibility, ISO PMID:22490406
- Kat6b: ISO from ClinVar PMID:25741868
- Chd4: ISO from ClinVar PMID:25741868
- Col2a1: ISO from ClinVar PMID:10353778; ISO from CTD PMID:15562585 | susceptibility, ISO PMID:20672350
- Irak1: ISO from ClinVar PMID:25741868
- Abl1: ISO from ClinVar PMID:28492532
- Tmco1: ISO from ClinVar PMID:20018682
- Ube2i: ISO from ClinVar PMID:25741868
- Ptch1: ISO from CTD PMID:16405370
- Hbb-b1: ISO from ClinVar PMID:11830454
- Rere: IMP PMID:33772547
- Gdi1 (GDP dissociation inhibitor 1): ISO from ClinVar PMID:25741868
- Egf: ISO from CTD PMID:11399798
- Tgfbr2: ISO from ClinVar PMID:25741868
- Pdgfra: ISO from CTD PMID:18264099
- Arid1a: ISO from ClinVar PMID:23097632
- Nup188: ISO from ClinVar PMID:25741868
- Zc4h2: ISO from ClinVar PMID:25741868
- Msx1: ISO from CTD PMID:12163415; ISO PMID:12807959
- Ctc1: ISO from ClinVar PMID:22899577
- Mthfd1: susceptibility, ISO PMID:18661527
- Ankrd11: ISO from ClinVar PMID:25741868
- Tgfb2: ISO from CTD PMID:25450421
- Tgfb1: ISO from CTD PMID:25450421
- Pax6: ISO from ClinVar PMID:18483559
- Shox2: IMP PMID:16141225
- Rarg: ISO from CTD PMID:21807577
- Nedd4l: ISO from CTD PMID:27694961
- Gdf6 (growth differentiation factor 6): ISO PMID:18716610
- Aff3: ISO from ClinVar PMID:25741868
- Nipbl: ISO from ClinVar PMID:25741868
- Dnah11: ISO from ClinVar PMID:24033266
- Irf6: ISO PMID:12219090; ISO from ClinVar PMID:12920575; ISO from CTD PMID:17041601; 1 more
- Gata6: IEP PMID:27391658
- Cdc42: IAGP from MouseDO; ISO from ClinVar PMID:25741868
- Trp63: ISO from ClinVar PMID:10535733; ISO from CTD PMID:11462173
- Ofd1: ISO from ClinVar PMID:25741868
- Fzd4: ISO from CTD PMID:17103440
- Tgfb3: IMP PMID:17097601; ISO from CTD PMID:26971374
- Ctcf: ISO from ClinVar PMID:25741868
- Amotl1 (angiomotin-like 1): ISO from ClinVar PMID:25741868
- Smc1a: ISO from ClinVar PMID:25125236
- Slc2a1: ISO from ClinVar PMID:10980529
- Kmt2d: ISO from ClinVar PMID:16199547
- Slc19a1: ISO from CTD PMID:21254359
- Tbx1: IMP PMID:25556186; IMP PMID:30121012
- Braf: ISO from ClinVar PMID:17551924
- Naa15: ISO from ClinVar PMID:25741868
- Sumo1: ISO from CTD PMID:16990542
- Kcnt1: ISO from ClinVar PMID:25741868
- Fgfr2: ISO from ClinVar PMID:10067911; ISO from CTD PMID:17963255
- Cep120 (centrosomal protein 120): ISO from ClinVar PMID:25251415
- Gli3: IMP PMID:18816854
- Med12: ISO from ClinVar PMID:28492532
- Fgf3: ISO from CTD PMID:17963255
- Nectin1 (nectin cell adhesion molecule 1): ISO PMID:10932188
- Amer1: ISO from ClinVar PMID:19079258
- Satb2: ISO from CTD PMID:16960803; ISO from ClinVar PMID:17377962
- Myo7a: ISO from ClinVar PMID:25741868
- Ap2m1: ISO from ClinVar PMID:25741868
- Sox11: ISO from ClinVar PMID:25741868
- Syncrip: ISO from ClinVar PMID:25741868
- Klhl40: ISO from ClinVar PMID:23746549
- Cc2d2a: ISO from ClinVar PMID:16199547
- Kdm1a: ISO from ClinVar PMID:24838796
- Flna: ISO from ClinVar PMID:26404489
- Dlg1: ISO from ClinVar; ISO from CTD PMID:11238884
- Ryk: ISO from CTD PMID:10932185
- Kmt2c: ISO from ClinVar PMID:25741868
- Fgfr1: ISO from CTD PMID:17963255
- Cbfb: ISO from CTD PMID:17022082
- Arhgap29: ISO from ClinVar PMID:25741868
- Gbe1: ISO from ClinVar PMID:25741868
- Zfp532 (zinc finger protein 532): ISO from ClinVar PMID:25741868
- Chuk: ISO from CTD PMID:10346820
- Stag2: ISO from ClinVar PMID:25741868
- Mid1: ISO from ClinVar PMID:16757948
- Sptan1: ISO from ClinVar PMID:25741868
- Mnt: ISO from CTD PMID:15028671
- Kif1a: ISO from ClinVar PMID:25741868
- Dync2h1: ISO from ClinVar PMID:24183451
- Myc: ISO from CTD PMID:24859337
- Pitx2: IMP PMID:12975342
- Ppp3ca (protein phosphatase 3, catalytic subunit, alpha isoform): ISO from ClinVar PMID:25741868
- Pgap3: ISO from ClinVar PMID:24439110
- Pax9: IGI PMID:17097601
- Tgds (TDP-glucose 4,6-dehydratase): ISO from ClinVar PMID:25480037
- Bhmt2: ISO from CTD PMID:21254359
- Tapt1: ISO from ClinVar PMID:25741868
- Srcap: ISO from ClinVar PMID:23621943
- Hcfc1: ISO from ClinVar PMID:25741868
- Lrrc8a: ISO from ClinVar PMID:25741868
- Sin3a (SIN3 transcription regulator family member A): ISO from ClinVar PMID:25741868
- Foxg1: ISO from ClinVar PMID:28492532
- Ski: ISO from ClinVar PMID:23023332
- Bnc2: ISO from CTD PMID:19706529
- Mau2: ISO from ClinVar PMID:25741868
- Actb: ISO from ClinVar PMID:25741868
- Asxl3: ISO from ClinVar PMID:25741868
- Ogt (O-linked N-acetylglucosamine (GlcNAc) transferase (UDP-N-acetylglucosamine:polypeptide-N-acetylglucosaminyl transferase)): ISO from ClinVar PMID:25741868
- Fgf2: ISO from CTD PMID:17963255

Genes annotated directly: IAGP from MouseDO (4):
Specc1l, Golgb1, Prmt1, Six2

Genes annotated directly: ISO from ClinVar (26):
- Csnk2b (casein kinase 2, beta polypeptide)
- Pigl (phosphatidylinositol glycan anchor biosynthesis, class L)
- Sox9 (SRY (sex determining region Y)-box 9)
- Kcnk9 (potassium channel, subfamily K, member 9)
- Recql4 (RecQ protein-like 4)
- Tenm4 (teneurin transmembrane protein 4)
- Frmpd4 (FERM and PDZ domain containing 4)
- Kdm5b (lysine demethylase 5B)
- Ndc1 (NDC1 transmembrane nucleoporin)
- Idh2 (isocitrate dehydrogenase 2 (NADP+), mitochondrial)
- Phf6 (PHD finger protein 6)
- Aff2 (AF4/FMR2 family, member 2)
- Taf1 (TATA-box binding protein associated factor 1)
- Smarca2 (SWI/SNF related BAF chromatin remodeling complex subunit ATPase 2)
- Pibf1 (progesterone immunomodulatory binding factor 1)
- Sf3b4 (splicing factor 3b, subunit 4)
- Mmp25 (matrix metallopeptidase 25)
- Mmp3 (matrix metallopeptidase 3)
- Mthfr (methylenetetrahydrofolate reductase)
- Nek9 (NIMA (never in mitosis gene a)-related expressed kinase 9)
- Rab3gap1 (RAB3 GTPase activating protein subunit 1)
- Eftud2 (elongation factor Tu GTP binding domain containing 2)
- Fat4 (FAT atypical cadherin 4)
- Tbx10 (T-box 10)
- Pacs2 (phosphofurin acidic cluster sorting protein 2)
- Inpp1 (inositol polyphosphate-1-phosphatase)

Further genes annotated to more specific terms (25):
- Cfap57 (cilia and flagella associated protein 57)
- Pgm1 (phosphoglucomutase 1)
- Ripk4 (receptor-interacting serine-threonine kinase 4)
- Plod2 (procollagen lysine, 2-oxoglutarate 5-dioxygenase 2)
- Bmp4 (bone morphogenetic protein 4)
- Med25 (mediator complex subunit 25)
- Chst3 (carbohydrate sulfotransferase 3)
- Tox3 (TOX high mobility group box family member 3)
- Mapre2 (microtubule-associated protein, RP/EB family, member 2)
- Alx1 (ALX homeobox 1)
- Cacna1e (calcium channel, voltage-dependent, R type, alpha 1E subunit)
- Gzf1 (GDNF-inducible zinc finger protein 1)
- Lrrc32 (leucine rich repeat containing 32)
- Setd5 (SET domain containing 5)
- Fam20c (FAM20C, golgi associated secretory pathway kinase)
- Hnrnpk (heterogeneous nuclear ribonucleoprotein K)
- Camk2a (calcium/calmodulin-dependent protein kinase II alpha)
- Foxe1 (forkhead box E1)
- Vhl (von Hippel-Lindau tumor suppressor)
- Hoxa2 (homeobox A2)
- Ctnnd1 (catenin delta 1)
- Yap1 (yes-associated protein 1)
- Cdh1 (cadherin 1)
- Stac3 (SH3 and cysteine rich domain 3)
- Bche (butyrylcholinesterase)
